Relations of Homo sapiens ATP6AP1 in curated interaction databases, through Pathway Commons

ATP6AP1 interacts with AHCY (IntAct) [PMID 28877994]; ANG (IntAct/BioGRID/HPRD) [PMID 16169070]; ANPEP (BioGRID) [PMID 34709727]; APBB1 (IntAct) [PMID 24284412]; ATF2 (BIND) [PMID 15546613]; ATP6AP2 (IntAct/BioGRID) [PMID 26186194, 26496610, 28514442, 29127204, 33961781, 35271311]; ATP6V0A1 (BioGRID) [PMID 33961781, 35271311]; ATP6V0A2 (IntAct/BioGRID) [PMID 28514442, 33961781, 35271311]; ATP6V0A4 (BioGRID) [PMID 33961781]; ATP6V0C (BioGRID) [PMID 33961781, 35271311]; ATP6V0D1 (IntAct/BioGRID) [PMID 28514442, 33961781, 35271311]; ATP6V0D2 (BioGRID) [PMID 33961781]; ATP6V0E1 (BioGRID) [PMID 33961781]; ATP6V1A (BioGRID) [PMID 35271311]; ATP6V1B2 (BioGRID) [PMID 35271311]; ATP6V1C1 (BioGRID) [PMID 22939629]; ATP6V1F (BioGRID) [PMID 35271311]; ATP6V1G1 (BioGRID) [PMID 35271311]; ATP6V1G2 (BioGRID) [PMID 33961781]; CA9 (BioGRID) [PMID 28692057]; CANX (IntAct/BioGRID) [PMID 29568061, 35271311]; CDC42 (BioGRID) [PMID 31871319]; CERS4 (BioGRID) [PMID 33961781]; CFTR (IntAct) [PMID 36012204]; CLEC4D (BioGRID) [PMID 34709727].
ATP6AP1 interacts with CLEC4E (BioGRID) [PMID 34709727]; CLGN (BioGRID) [PMID 33961781]; CMTM8 (BioGRID) [PMID 33961781]; CNPY3 (BioGRID) [PMID 36966971]; COPB2 (BioGRID) [PMID 35271311]; COQ8A (IntAct/BioGRID) [PMID 32707033]; CTCF (BIND) [PMID 15669143]; CTDNEP1 (IntAct/BioGRID) [PMID 27880917]; CTTN (IntAct) [PMID 28877994]; CYB5R3 (BioGRID) [PMID 31536960]; DBN1 (IntAct/BioGRID) [PMID 26496610]; DKKL1 (BioGRID) [PMID 33961781]; DNAJC1 (BioGRID) [PMID 33957083]; DNAJC25 (BioGRID) [PMID 33957083]; E2F1 (BIND) [PMID 11799066, 11799067]; E2F2 (BIND) [PMID 11799066]; E2F3 (BIND) [PMID 11799066]; E2F4 (BIND) [PMID 11799066, 11799067, 15525513, 15782160]; EMC1 (BioGRID) [PMID 27342126]; ERBB2 (IntAct/BioGRID) [PMID 25640309]; ESR1 (IntAct/BioGRID) [PMID 31527615]; EVC2 (IntAct/BioGRID) [PMID 26638075]; EZH2 (BioGRID) [PMID 36517590]; FBXO6 (BioGRID) [PMID 22268729]; FIS1 (BioGRID) [PMID 32877691].
ATP6AP1 interacts with FKBP8 (BioGRID) [PMID 32877691]; GOLT1B (IntAct/BioGRID) [PMID 26496610]; GORASP2 (BioGRID) [PMID 33961781]; GPC1 (BioGRID) [PMID 27576135]; H3-3A (BIND) [PMID 15669143]; H3-3B (BIND) [PMID 15669143]; HBA1 (IntAct/BioGRID/HPRD) [PMID 16169070]; HBA2 (IntAct/BioGRID/HPRD) [PMID 16169070]; HLA-DQA1 (BioGRID) [PMID 33961781]; HNRNPAB (BioGRID) [PMID 22939629]; HTT (IntAct) [PMID 32814053]; INSIG1 (BioGRID) [PMID 32322062]; INSIG2 (BioGRID) [PMID 32322062]; ITFG1 (BioGRID) [PMID 25437307]; JUN (BIND) [PMID 15546613]; KIAA2013 (IntAct/BioGRID) [PMID 28514442, 33961781]; LAMTOR1 (BioGRID) [PMID 36476874]; LIN28A (IntAct) [PMID 34816099]; LMNA (BioGRID) [PMID 32344865]; MAPK6 (IntAct/BioGRID) [PMID 26972000]; MGST1 (BioGRID) [PMID 31536960]; MKRN2 (BioGRID) [PMID 32460013]; MMGT1 (BioGRID) [PMID 27342126]; MOV10 (BioGRID) [PMID 22658674]; MTUS2 (BioGRID) [PMID 33961781].
ATP6AP1 interacts with MYEF2 (IntAct/BioGRID) [PMID 26496610]; NAPA (IntAct) [PMID 28877994]; NAPG (IntAct) [PMID 28877994]; NCR3 (BioGRID) [PMID 33961781]; NPC1 (BioGRID) [PMID 33144569]; NR1I2 (IntAct/BioGRID) [PMID 21988832]; NXF1 (BioGRID) [PMID 22658674]; OGT (BioGRID) [PMID 32994395]; OTULINL (BioGRID) [PMID 31056421]; PHGDH (IntAct) [PMID 28877994]; PICK1 (IntAct/BioGRID) [PMID 26186194, 28514442, 33961781]; PILRB (BioGRID) [PMID 33961781]; PJA2 (BioGRID) [PMID 35918402]; PLD4 (BioGRID) [PMID 35007762]; PLEKHA7 (IntAct) [PMID 28877994]; POLR2A (BIND) [PMID 15899964]; PRKN (BioGRID) [PMID 35256949, 35509820]; PTPN1 (BioGRID) [PMID 32877691]; PTPRO (BioGRID) [PMID 27432908]; RAB7A (IntAct/BioGRID) [PMID 26496610, 34432599]; RAC2 (BioGRID) [PMID 31871319]; RAC3 (BioGRID) [PMID 31871319]; RBL1 (BIND) [PMID 11799066]; RBL2 (BIND) [PMID 11799066, 15525513]; RHOA (BioGRID) [PMID 31871319].
ATP6AP1 interacts with RHOC (BioGRID) [PMID 31871319]; RHOD (BioGRID) [PMID 31871319]; RHOF (BioGRID) [PMID 31871319]; RHOG (BioGRID) [PMID 31871319]; RHOT2 (BioGRID) [PMID 32877691]; RHOU (BioGRID) [PMID 26598620]; RMDN3 (BioGRID) [PMID 32877691]; RND2 (BioGRID) [PMID 31871319]; RNF4 (BioGRID) [PMID 29180619]; RPN1 (IntAct) [PMID 28877994]; RPRD1B (IntAct) [PMID 28877994]; RPSA (IntAct) [PMID 28877994]; RRBP1 (IntAct) [PMID 28877994]; RSPRY1 (IntAct) [PMID 28877994]; SAFB (IntAct) [PMID 28877994]; SDC4 (IntAct) [PMID 28877994]; SEC13 (IntAct) [PMID 28877994]; SEC23A (IntAct) [PMID 28877994]; SEC23B (IntAct) [PMID 28877994]; SEC24C (IntAct) [PMID 28877994]; SEC63 (BioGRID) [PMID 33957083]; SEH1L (IntAct) [PMID 28877994]; SEMA7A (IntAct) [PMID 28877994]; SEPHS1 (IntAct) [PMID 28877994]; SEPTIN2 (IntAct) [PMID 28877994].
ATP6AP1 interacts with SEPTIN7 (IntAct) [PMID 28877994]; SERINC2 (BioGRID) [PMID 33961781]; SERPINH1 (IntAct) [PMID 28877994]; SET (IntAct) [PMID 28877994]; SETD1A (IntAct) [PMID 28877994]; SF1 (IntAct) [PMID 28877994]; SFPQ (IntAct) [PMID 28877994]; SGF29 (IntAct) [PMID 28877994]; SGTA (IntAct) [PMID 28877994]; SH3GL1 (IntAct) [PMID 28877994]; SH3KBP1 (IntAct) [PMID 28877994]; SHKBP1 (IntAct) [PMID 28877994]; SIPA1L3 (IntAct) [PMID 28877994]; SLBP (IntAct) [PMID 28877994]; SLC14A1 (BioGRID) [PMID 33961781]; SLC2A1 (BioGRID) [PMID 33961781]; SLC34A2 (BioGRID) [PMID 33961781]; SMN1 (IntAct) [PMID 28877994]; SMN2 (IntAct) [PMID 28877994]; SMTN (IntAct) [PMID 28877994]; SNAP25 (IntAct) [PMID 30610939]; SNRNP70 (IntAct) [PMID 28877994]; SNW1 (IntAct) [PMID 28877994]; SNX9 (IntAct) [PMID 28877994]; SORBS1 (IntAct) [PMID 28877994].
ATP6AP1 interacts with SORBS2 (IntAct) [PMID 28877994]; SPINT1 (IntAct) [PMID 28877994]; SPTAN1 (IntAct) [PMID 28877994]; SPTBN1 (IntAct) [PMID 28877994]; SQSTM1 (IntAct) [PMID 28877994]; SRC (IntAct) [PMID 28877994]; SRRM2 (IntAct) [PMID 28877994]; SRRT (IntAct) [PMID 28877994]; SSR1 (IntAct) [PMID 28877994]; ST7 (BioGRID) [PMID 29395067]; STOML2 (IntAct) [PMID 28877994]; STON2 (IntAct) [PMID 28877994]; SYVN1 (BioGRID) [PMID 21987572, 31056421]; TAF1 (BIND) [PMID 15899964]; TCIRG1 (BioGRID) [PMID 33961781]; TCTN2 (IntAct/BioGRID) [PMID 26638075]; TCTN3 (IntAct/BioGRID) [PMID 26638075]; TGOLN2 (BioGRID) [PMID 35696571]; TMEM106B (BioGRID) [PMID 32572497, 33545068]; TMEM17 (IntAct/BioGRID) [PMID 26638075]; TMEM185A (BioGRID) [PMID 33961781]; TMEM192 (BioGRID) [PMID 33545068]; TMEM216 (IntAct/BioGRID) [PMID 26638075]; TMEM67 (IntAct/BioGRID) [PMID 26638075]; TRIM67 (BioGRID) [PMID 36215168].
ATP6AP1 interacts with VAMP7 (BioGRID) [PMID 35271311]; VDAC3 (BioGRID) [PMID 31536960].
ATP6AP1 is in a complex with ATP6AP2 (IntAct) [PMID 14681455, 32001091, 33065002]; ATP6V0A1 (IntAct) [PMID 14681455, 32001091, 33065002]; ATP6V0A2 (IntAct) [PMID 14681455, 32001091, 33065002]; ATP6V0A4 (IntAct) [PMID 14681455, 32001091, 33065002]; ATP6V0B (IntAct) [PMID 14681455, 32001091, 33065002]; ATP6V0C (IntAct) [PMID 14681455, 32001091, 33065002]; ATP6V1A (IntAct) [PMID 14681455, 32001091, 33065002]; ATP6V1D (IntAct) [PMID 14681455, 32001091, 33065002]; ATP6V1F (IntAct) [PMID 14681455, 32001091, 33065002]; ATP6V1H (IntAct) [PMID 14681455, 32001091, 33065002]; RNASEK (IntAct) [PMID 14681455, 32001091, 33065002]; TCIRG1 (IntAct) [PMID 14681455, 32001091, 33065002].